Nucleoside monophosphate kinases (NTK)
Drosophila melanogaster, FlyBase gene groups

Identifier: FBgg0001270
Parent terms: subgroup of Nucleobase-containing compound kinases (NUBCK)

Members (10):
- Ak1 (Adenylate kinase 1)
- Ak2 (Adenylate kinase 2)
- Ak3 (Adenylate kinase 3)
- Ak6 (Adenylate kinase 6)
- CG11811 (uncharacterized protein)
- CG15543 (uncharacterized protein)
- CG9541 (uncharacterized protein)
- Cmpk (Cytidine/uridine monophosphate kinase 1)
- dlg1 (discs large 1)
- sdt (stardust)
